# KCNE4

Organism: Homo sapiens
Source: miEAA, miRTarBase mature

microRNAs (46):
- hsa-miR-1285-3p
- hsa-miR-143-5p
- hsa-miR-196a-3p
- hsa-miR-200c-5p
- hsa-miR-214-5p
- hsa-miR-24-3p
- hsa-miR-302a-5p
- hsa-miR-3120-5p
- hsa-miR-3187-5p
- hsa-miR-3677-5p
- hsa-miR-3689d
- hsa-miR-377-5p
- hsa-miR-4284
- hsa-miR-455-3p
- hsa-miR-4668-5p
- hsa-miR-4743-3p
- hsa-miR-4743-5p
- hsa-miR-4778-5p
- hsa-miR-4796-3p
- hsa-miR-5189-5p
- hsa-miR-548az-5p
- hsa-miR-548c-3p
- hsa-miR-548t-5p
- hsa-miR-550a-3p
- hsa-miR-5693
- hsa-miR-6086
- hsa-miR-612
- hsa-miR-6134
- hsa-miR-6499-3p
- hsa-miR-6514-3p
- hsa-miR-6516-5p
- hsa-miR-661
- hsa-miR-665
- hsa-miR-6776-5p
- hsa-miR-6807-5p
- hsa-miR-6811-3p
- hsa-miR-6825-3p
- hsa-miR-6840-3p
- hsa-miR-6847-3p
- hsa-miR-6851-5p
- hsa-miR-6860
- hsa-miR-6880-5p
- hsa-miR-6888-3p
- hsa-miR-7847-3p
- hsa-miR-7977
- hsa-miR-939-3p
